Gene-disease associations from all sources, text mining included, DisGeNET
Organism: Homo sapiens

Peripheral Autonomic Nervous System Diseases: ECE1
Peripheral Cone Dystrophy: POC1B
Peripheral Demyelinating Neuropathy, Central Dysmyelination, Waardenburg Syndrome, and Hirschsprung Disease: SOX10, MPZ, POLR2F
Peripheral Schwannoma: ATM, NF2, PRKAR1A, SMARCB1
Peripheral Vascular Insufficiency: ADM
Peripheral ameloblastoma: CALB2, PTGER4
Peripheral amyelination: SOX10
Peripheral angiopathy in diseases classified elsewhere: MSTN, SELL
Peripheral anterior synechiae: CTSA, PACC1
Peripheral arterial calcification: ADIPOQ, WDHD1
Peripheral arteriosclerosis: HGF
Peripheral artery dissection: FBN1
Peripheral artery stenosis: ATP7B
Peripheral axonal atrophy: LMNA, RAB7A, MFN2, KIF1B
Peripheral cystoid retinal degeneration: RS1
Peripheral dysmyelination: ERCC8, ERCC6, MPZ, ZNHIT3
Peripheral dysostosis: PDE4D, PRKAR1A
Peripheral edema: KIF1A, FSHR, ZNHIT3
Peripheral lymphadenopathy: IL6, SSB, SMUG1
Peripheral nerve compression: EXT1, EXT2
Peripheral nerve lesion: CNTFR, CHAT, CNTF, STAT3, GAL
Peripheral neuralgia: TNF, SPHK1
Peripheral neuroepithelioma of bone: ABCC3
Peripheral neuropathy with sensorineural hearing impairment syndrome: GJB3
Peripheral opacity of cornea: MMP2
Peripheral ossifying fibroma: SP7
Peripheral precocious puberty: LHCGR, NR0B1, POMC, FSHR, NOBOX
Peripheral pulmonary vessel aplasia: WNT3
Peripheral resistance to thyroid hormone: THRB, TXNRD2
Peripheral retinal atrophy: RBP4, MERTK
Peripheral retinal avascularization: LRP5, FZD4
Peripheral retinal degeneration: PRPH, PRPH2, RPGR, TST
Peripheral retinal neovascularization: CAPN5
Peripheral spondyloarthritis: IL6, IL10, MIR451A
Peripheral thrombosis: JAK2, VHL, SH2B3
Peripheral tractional retinal detachment: VCAN
Peripheral ulcerative keratitis: KRT3
Peripheral vitreoretinal degeneration: P3H2
Peripheral vitreous opacities: NDP, PAX6
Periportal fibrosis: DGUOK, GPC1, PKHD1, ALG9
